Relations of Homo sapiens STK25 in curated interaction databases, through Pathway Commons

STK25 interacts with ACACA (IntAct/BioGRID) [PMID 23455922]; ACACB (IntAct/BioGRID) [PMID 32707033]; ACAD11 (BioGRID) [PMID 26186194]; AKAP9 (BioGRID) [PMID 35271311]; ANAPC16 (BioGRID) [PMID 33961781]; ANGPT1 (BioGRID) [PMID 35271311]; APP (BioGRID) [PMID 21832049]; ARL13B (IntAct/BioGRID) [PMID 26186194, 28514442, 33961781]; ARV1 (BioGRID) [PMID 26186194]; C4orf19 (IntAct/BioGRID) [PMID 26186194, 28514442, 33961781]; CAB39 (IntAct/BioGRID) [PMID 21423148, 26186194, 28514442, 33961781]; CCM2 (IntAct) [PMID 17657516]; CCNDBP1 (IntAct/BioGRID) [PMID 25416956, 32296183]; CDKAL1 (BioGRID) [PMID 33961781]; CEP70 (IntAct/BioGRID) [PMID 25416956]; CHMP4C (BioGRID) [PMID 31586073]; CLCN7 (BioGRID) [PMID 35271311]; CLEC16A (BioGRID) [PMID 36538041]; CPVL (IntAct/BioGRID) [PMID 32707033]; CTTNBP2 (IntAct/BioGRID) [PMID 18782753, 23455922, 32707033]; CTTNBP2NL (IntAct/BioGRID) [PMID 18782753, 23455922, 26186194, 28514442, 32707033, 33961781 and 1 more]; DYNLL1 (IntAct/BioGRID) [PMID 20360068, 23455922]; EIF4A3 (BioGRID) [PMID 26344197]; EVA1C (BioGRID) [PMID 33961781]; FGFR1OP2 (IntAct/BioGRID) [PMID 18782753, 23455922, 32707033, 35271311].
STK25 interacts with GNG2 (BioGRID) [PMID 35271311]; GOLGA2 (IntAct/BioGRID/HPRD) [PMID 15037601, 23455922, 25416956, 26186194, 26871637, 27107012 and 5 more]; GOLGA6L9 (IntAct/BioGRID) [PMID 32296183]; GORASP1 (IntAct/BioGRID) [PMID 26186194, 28514442, 33961781]; HBS1L (IntAct/BioGRID) [PMID 26186194, 28514442, 33961781]; HDDC3 (BioGRID) [PMID 33961781]; HSCB (IntAct/BioGRID) [PMID 28380382]; HSP90AA1 (IntAct/BioGRID) [PMID 32707033]; HSP90AB1 (IntAct/BioGRID) [PMID 32707033]; IHO1 (IntAct/BioGRID) [PMID 25416956]; IKBKG (IntAct/BioGRID) [PMID 20098747]; KCNA6 (BioGRID) [PMID 33961781]; KIF20A (IntAct/BioGRID) [PMID 26186194, 28514442, 33961781]; KIFBP (BioGRID) [PMID 33961781]; LATS2 (IntAct/BioGRID) [PMID 32707033]; LIN7C (BioGRID) [PMID 33961781]; LRRK2 (BioGRID) [PMID 20949042]; MAD2L1 (BioGRID) [PMID 33961781]; MANF (BioGRID) [PMID 35271311]; MAPK9 (BioGRID) [PMID 22939629, 26344197]; MFHAS1 (IntAct/BioGRID) [PMID 29513927]; MILR1 (BioGRID) [PMID 33961781]; MOB4 (IntAct/BioGRID) [PMID 18782753, 23455922, 32707033, 37536630]; MOS (BioGRID) [PMID 26186194]; MTDH (BioGRID) [PMID 22199357].
STK25 interacts with MTMR6 (IntAct/BioGRID) [PMID 26186194, 28514442, 33961781]; MTPAP (BioGRID) [PMID 26186194]; NEDD4 (BioGRID) [PMID 19953087]; OGT (BioGRID) [PMID 32994395]; PBX2 (IntAct/BioGRID) [PMID 28514442, 33961781]; PDCD10 (IntAct/DIP/BioGRID/HPRD) [PMID 16189514, 17657516, 18782753, 21516116, 23455922, 23665169 and 9 more]; PHKA2 (BioGRID) [PMID 33961781]; PKM (IntAct) [PMID 24606918]; PLEKHA4 (BioGRID) [PMID 31091453]; POLD1 (HPRD) [PMID 15670210]; POLD2 (HPRD) [PMID 15670210]; POLD4 (HPRD) [PMID 15670210]; POLR3K (BioGRID) [PMID 33961781]; PPP2CA (IntAct/BioGRID) [PMID 18782753, 23455922, 32707033]; PPP2CB (IntAct/BioGRID) [PMID 23455922]; PPP2R1A (IntAct/BioGRID) [PMID 18782753, 23455922, 32707033, 35271311]; PPP2R1B (IntAct/BioGRID) [PMID 18782753, 23455922, 32707033]; PPP4C (IntAct/BioGRID) [PMID 32707033]; PRNP (BioGRID) [PMID 36543142]; PROSER2 (IntAct/BioGRID) [PMID 28514442, 32707033, 33961781]; PTPN13 (IntAct) [PMID 17657516]; RICTOR (BioGRID) [PMID 35973513]; RIPOR1 (BioGRID) [PMID 33961781]; RPL12 (BioGRID) [PMID 26344197]; RYBP (BioGRID) [PMID 33961781].
STK25 interacts with SIKE1 (IntAct/BioGRID) [PMID 18782753, 23455922, 32707033]; SLMAP (IntAct/BioGRID) [PMID 18782753, 23455922, 32707033, 35271311]; STK24 (IntAct/BioGRID) [PMID 17353931, 18782753, 23455922, 26186194, 28514442, 32707033 and 2 more]; STK26 (IntAct/BioGRID) [PMID 18782753, 23455922, 26186194, 28514442, 32707033, 33961781 and 1 more]; STRIP1 (IntAct/BioGRID) [PMID 18782753, 26186194, 28514442, 32707033, 33961781, 35271311]; STRIP2 (IntAct/BioGRID) [PMID 18782753, 23455922, 32707033]; STRN (IntAct/BioGRID) [PMID 18782753, 23455922, 26186194, 28514442, 32707033, 33961781 and 1 more]; STRN3 (IntAct/BioGRID) [PMID 18782753, 23455922, 26186194, 28514442, 32707033, 33961781 and 1 more]; STRN4 (IntAct/BioGRID) [PMID 18782753, 23455922, 32707033, 35271311]; SUGT1 (IntAct/BioGRID) [PMID 32707033]; SYT6 (BioGRID) [PMID 33961781]; TAOK1 (IntAct/BioGRID) [PMID 23455922, 26186194, 28514442, 32707033, 33961781]; TAOK2 (IntAct/BioGRID) [PMID 26186194, 28514442, 32707033, 33961781]; TAOK3 (IntAct/BioGRID) [PMID 32707033]; TAX1BP1 (BioGRID) [PMID 33545068]; TBC1D9 (BioGRID) [PMID 33961781]; TCP1 (IntAct/BioGRID) [PMID 18782753]; TOLLIP (BioGRID) [PMID 33545068]; TRAF3IP3 (IntAct) [PMID 18782753]; TRIM27 (IntAct/BioGRID) [PMID 25416956, 26871637]; TRIM45 (IntAct/BioGRID) [PMID 32707033]; UBE2D3 (IntAct/BioGRID) [PMID 21900206]; UBQLN4 (BioGRID) [PMID 35271311]; USP36 (IntAct/BioGRID) [PMID 19615732]; WRN (HPRD) [PMID 11301316].
STK25 interacts with YWHAB (BioGRID) [PMID 36736316]; YWHAZ (IntAct/HPRD) [PMID 11500363, 15037601]; ZDHHC17 (IntAct/BioGRID) [PMID 24705354]; ZNF598 (IntAct/BioGRID) [PMID 26186194, 28514442, 33961781].